Organism: Homo sapiens
Source: ChEA3 tissue library, skin
Content: genes co-expressed with the factor in samples of this tissue

Co-expressed genes (300):
AP000857.2, RP1-59B16.1, RP11-521C20.1, PRDX2P3, ZNF859P, RP11-496H1.1, HSFY2, USP9YP28, RAB9BP1, RP11-96J15.2, RP11-339B21.8, BRPF1, HSFX2, MTND5P21, EEF1A1P32, RP11-753B7.2, E2F6P1, RPL21P1, CD101, RPS10P28, ZMYM5, TRAF6P1, PRELID3BP6, AC010904.1, RP11-1149M3.2,
CTB-47B8.5, RP11-30P21.2, PATE1, PPIAP10, RP11-676M6.1, TBC1D3JP, GNMT, RP11-707G14.8, RP11-93L14.1, RP5-1068B5.1, CA15P2, RP11-646I19.1, RPL26P30, RP11-64C12.3, RP11-1007J8.1, EEF1B2P1, UBE2V1P1, ELOA3BP, RP11-641A6.5, HMGN1P28, SHMT1P1, RP11-100G15.7, HNRNPA1P51, LIG3, SLC32A1,
ADGRF3, PDK2, RP11-110J1.2, APOOP1, GDAP1L1, RP11-284B18.3, PWWP3B, CYP2D6, AC133141.1, RP11-227D13.2, TRAF6, AKR7L, EIF4BP2, AC005539.2, NLRP14, RPL23AP49, KRT8P35, AC073135.3, S100G, ZNF484, OR2B2, ZNF209P, AC009948.7, RP11-178C3.1, ZNF275,
AC009518.2, SEM1P1, GGTLC2, RP11-393K19.1, AC020915.2, PCDHA14, OR1N2, TP53TG3C, SNRPCP11, HMGB1P16, BNIP3P30, SLC22A7, CIPC, VN2R10P, OR2AG1, RP11-356C4.6, PHKG1P2, OR52M1, AC006499.4, BNIP3P36, OR51G2, OR6M3P, AC080125.1, REXO1L2P, MRGPRG,
RP11-44F21.4, RP11-684B2.3, USP17L21, TFAP2D, USP17L12, USP17L19, AP000435.3, FAM231A, OR6K2, RGPD6, AC136352.2, TAAR1, NIPA2P5, RP11-69H14.9, RP11-451H23.2, OR2AJ1, OR5D14, NIPA2P1, RP3-437C15.2, GGTLC3, SETP8, TRIM51HP, SCGB1D5P, NTF6G, GGTLC1,
RP11-200A13.3, NOS2P1, NOS2P2, RP11-735A19.2, OR51A6P, SOCS5P2, ZNF587B, GS1-590J6.2, CICP2, CEACAMP10, RBMS2P1, RP11-339F13.2, SLC9B1P3, PPP1R26P2, RP11-129H15.4, APOA5, HNRNPA1P59, DYNC1I2P1, ZNF586, RP11-44K6.5, NDUFAF4P1, GPR148, DET1, CEP85L, RP4-730D4.1,
FAM90A17, ART1, RP11-81M19.1, CTD-2022H16.3, SRP68P2, RP11-382B18.3, PSG7, SLC25A51P1, MRPS17P9, RP11-173G21.1, OR10T1P, UBL5P2, RP11-972P1.8, OR5H15, SOCS5P1, AP000349.1, AP000349.2, SPATA31E1, QRSL1P3, RP11-637O19.3, H2AC10P, RP13-75G22.1, LCOR, BNIP3P26, SSPOP,
GPR25, PCDHB8, RP4-682C21.2, CTB-16J4.1, AGRP, TPRKBP1, ARL2BPP3, TMEM25, CICP9, OR11I1P, AL772307.1, CDC37P1, RNF168, RBM5, RP11-163E9.2, DLG3, GPRASP3P1, AC139712.2, ADGRB1, PIP5K1P2, RPL7P36, RP13-395E19.2, CYP4F30P, AC096775.2, AC139712.1,
USP17L15, SETP20, KRT18P54, RP11-63E16.1, ZNF286A, RP11-147L13.7, RP11-395L14.13, LHFPL7, OR10AA1P, AP000620.1, CLCNKA, SPATA3, PMM2P1, BMS1P21, RP11-73B2.6, GRB14, SEMA4F, CSPG4P13, RP5-981L23.2, RP11-295P9.13, KRT18P29, RPL23AP80, MROH3P, NBPF12, USP24P1,
CEACAMP8, HTR3E, ZNF721, RP11-373N24.2, RP11-626K17.5, RP11-616L12.4, FOXI3, GLUD1P2, VDAC1P6, TRIM43CP, EIF4E2, DUSP8P1, NBPF1, HMGN1P4, HSPA8P18, ALG1L3P, HMGB3P6, SBF1P1, RP11-39E3.4, PUS3, RP11-631M6.3, MEIS1, VWA2, RP4-614C10.4, ANP32BP1,
MTND4P16, NLRP6, GMCL1P2, RP1-253B10.1, FBN3, CTSL3P, GRK1, RP11-152C15.1, IFNW1, PRAMEF14, USP17L20, USP49, AC254788.1, RP1-305B16.3, ZNF788P, LHFPL1, RSPH4A, SCRT2, GGT3P, SPDYE9, PNPT1P1, FOXRED1, ABHD17AP4, LHX4, GUCA1A,
CYP2D7, OSBPL9P4, RP11-49C9.2, NAP1L4P3, DDX39B, AC019181.3, ZNF260, RP11-146B14.1, PANK4, YWHABP2, RP11-428P16.2, MRGPRE, DYNLT5, GABRD, TUBB8P9, C19orf67, MEGF11, RP11-360O19.5, YWHAZP5, GPBAR1, LEAP2, ZNF778, ABHD17AP6, SSTR3, RP11-433C9.3

Transcription factor: ZNF852 (zinc finger protein 852)
